# schizophrenia 6

Organism: Danio rerio
Source: Alliance of Genome Resources disease annotations
Evidence codes: IEA electronic annotation

A schizophrenia that has material basis in an autosomal dominant mutation of the SCZD6 gene on chromosome 8p21.

Associated genes (1):
- nrg1 (neuregulin 1): implicated via orthology, IEA based on NRG1 (Hsa)

Identifier: DOID:0070082
Synonyms: NRG1-RELATED CONDITION; SCHIZOPHRENIA SUSCEPTIBILITY LOCUS, CHROMOSOME 8p-RELATED; SCZD6
Parent terms: is a autosomal dominant disease; is a schizophrenia
